gga-miR-205c-3p
Gallus gallus, miRDB v6.0

Method: targets predicted by MirTarget, scored from 50 to 100; a score above 80 is most likely real

Predicted targets, score 80 to 90 (1):
ANKIB1
